Organism: Homo sapiens
Source: Harmonizome dataset GAD Gene-Disease Associations
Set type: disease
Association: gene-disease associations curated from genetic association studies
Measurement: genetic association by data aggregation from genome-wide association and other genetic association studies

Genes (33):
ACE, APOB, APOC3, APOE, CDKN2A, CDKN2B, CFC1, CTLA4, CXCL12, CYP2C9, F2, F5, IL15, IL1A, IL1B, IL1RN, IL6, INSIG1, INSIG2, ITGB3, LPL, LTA, MTHFR, MTTP, NKX2-5,
NOS3, NPC1L1, PPARG, SCAP, SORT1, SREBF2, TLR5, VKORC1

Set: heart disease
A cardiovascular system disease that involves the heart. (Human Disease Ontology, DOID_114)
